negative regulation of protein phosphorylation
Bos taurus, Gene Ontology annotations

Any process that stops, prevents or reduces the rate of addition of phosphate groups to amino acids within a protein.

Identifier: GO:0001933
Synonyms: down regulation of protein amino acid phosphorylation; down-regulation of protein amino acid phosphorylation; downregulation of protein amino acid phosphorylation; negative regulation of protein amino acid phosphorylation
Parent terms: is a regulation of protein phosphorylation; is a negative regulation of protein modification process; is a negative regulation of phosphorylation
Regulates: negatively regulates protein phosphorylation
Child terms with annotated genes: negative regulation of protein kinase activity (12); negative regulation of peptidyl-threonine phosphorylation (1); negative regulation of protein autophosphorylation (1); negative regulation of peptidyl-serine phosphorylation (1); negative regulation of peptidyl-tyrosine phosphorylation (4); negative regulation of endoplasmic reticulum stress-induced eIF2 alpha phosphorylation (1)
Aspect: biological process
Evidence codes: ISA sequence alignment; ISS sequence or structural similarity

Genes annotated directly (1):
- FKBP1A (FKBP prolyl isomerase 1A): involved in, ISA PMID:11341768

Genes annotated directly: involved in, ISS (5):
- PRR5L (proline rich 5 like)
- CHP1 (calcineurin like EF-hand protein 1)
- PPIA (peptidylprolyl isomerase A)
- INSM1 (INSM transcriptional repressor 1)
- CIB1 (calcium and integrin binding 1)

Further genes annotated to more specific terms (12):
ADIPOQ, AIDA, DMTN, DNAJA1, DNAJC3, FABP4, GSKIP, ITGB1BP1, SOCS4, SOCS5, STK38, ZGPAT
